Organism: Canis lupus familiaris
Source: Gene Ontology annotations
Aspect: molecular function
Evidence codes: IBA biological aspect of ancestor; IEA electronic annotation

Genes annotated directly (5):
- PFKFB1 (6-phosphofructo-2-kinase/fructose-2,6-biphosphatase 1): enables, IBA; IEA
- PFKFB2 (6-phosphofructo-2-kinase/fructose-2,6-biphosphatase 2): enables, IEA
- PFKFB3 (6-phosphofructo-2-kinase/fructose-2,6-biphosphatase 3): enables, IEA
- PFKFB4 (6-phosphofructo-2-kinase/fructose-2,6-biphosphatase 4): enables, IBA; IEA
- TIGAR (TP53 induced glycolysis regulatory phosphatase): enables, IEA

GO term: fructose-2,6-bisphosphate 2-phosphatase activity
Catalysis of the reaction: D-fructose 2,6-bisphosphate + H2O = D-fructose-6-phosphate + phosphate.
Identifier: GO:0004331
Parent terms: is a sugar-phosphatase activity
